UBC13-MMS2 complex
Rattus norvegicus, Gene Ontology annotations

A heterodimeric ubiquitin conjugating enzyme complex that catalyzes assembly of K63-linked polyubiquitin chains. In Saccharomyces cerevisiae, the complex comprises Ubc13p and Mms2p; in human it comprises UBE2N and UBE2V1/UBE2V2; and in plants UBC35/UBC36 and UEV1A/UEV1B/UEV1C/UEV1D-4.

Identifier: GO:0031372
Synonyms: BEN-UEV1A complex
Parent terms: is a ubiquitin conjugating enzyme complex
Aspect: cellular component
Evidence codes: ISO sequence orthology; ISS sequence or structural similarity

Genes annotated directly (4):
- Ube2v2 (ubiquitin conjugating enzyme E2 V2): part of, ISO
- Ube2n (ubiquitin-conjugating enzyme E2N): part of, ISS; ISO
- Ube2v1l1 (ubiquitin conjugating enzyme E2 V1 like 1): part of, ISO
- Ube2v1 (ubiquitin conjugating enzyme E2 V1): part of, ISO
